# transmission of nerve impulse

Organism: Mus musculus
Source: Gene Ontology annotations
Aspect: biological process
Evidence codes: IBA biological aspect of ancestor; IDA direct assay; IEA electronic annotation; IGI genetic interaction; IMP mutant phenotype

The neurological system process in which a signal is transmitted through the nervous system by a combination of action potential propagation and synaptic transmission.

Genes annotated directly (33):
- Atp1a3 (ATPase, Na+/K+ transporting, alpha 3 polypeptide): acts upstream of or within, IMP PMID:19666602
- Cacna1a (calcium channel, voltage-dependent, P/Q type, alpha 1A subunit): acts upstream of or within, IMP PMID:1355109; IMP PMID:1469420; IMP PMID:1572065
- Cacna1e (calcium channel, voltage-dependent, R type, alpha 1E subunit): acts upstream of or within, IMP PMID:19193890
- Cacng2 (calcium channel, voltage-dependent, gamma subunit 2): acts upstream of or within, IGI with Cacng4 PMID:15677329 | involved in, IBA
- Cacng4 (calcium channel, voltage-dependent, gamma subunit 4): acts upstream of or within, IGI with Cacng2 PMID:15677329 | involved in, IBA
- Chrm5 (cholinergic receptor, muscarinic 5): acts upstream of or within, IDA PMID:11756520
- Cntnap1 (contactin associated protein-like 1): involved in, IEA
- Cntnap2 (contactin associated protein-like 2): involved in, IMP (part of social behavior; occurs in cingulate cortex) PMID:28184409; IMP (part of social behavior; occurs in prefrontal cortex) PMID:28184409; IMP (part of social behavior; occurs in retrosplenial cortex) PMID:28184409; IMP (occurs in dorsal root ganglion) PMID:29429934; 3 more
- Col6a1 (collagen, type VI, alpha 1): acts upstream of or within, IMP PMID:24277578
- Dmrt3 (doublesex and mab-3 related transcription factor 3): acts upstream of or within, IMP PMID:22932389
- Drd1 (dopamine receptor D1): acts upstream of or within, IMP PMID:12867509
- Drd5 (dopamine receptor D5): acts upstream of or within, IMP PMID:12867509
- Efr3b (EFR3 homolog B): acts upstream of or within, IMP PMID:38190534
- Fmr1 (fragile X messenger ribonucleoprotein 1): involved in, IMP (occurs in brain) PMID:29901787
- Grm7 (glutamate receptor, metabotropic 7): acts upstream of or within, IMP PMID:11698585
- Gsg1l (GSG1-like): acts upstream of or within, IMP (occurs in thalamus) PMID:32697982
- Jam3 (junction adhesion molecule 3): acts upstream of or within, IMP PMID:18048693
- Kcnj8 (potassium inwardly-rectifying channel, subfamily J, member 8): acts upstream of or within, IMP PMID:26142302
- Kcnq2 (potassium voltage-gated channel, subfamily Q, member 2): acts upstream of or within, IMP PMID:10854243; IMP PMID:23977150
- Mag (myelin-associated glycoprotein): acts upstream of or within, IMP PMID:20071523
- Nfasc (neurofascin): acts upstream of or within, IMP PMID:16337912
- Oprm1 (opioid receptor, mu 1): involved in, IMP PMID:6933569
- Otoa (otoancorin): acts upstream of or within, IMP PMID:23129639
- Pafah1b1 (platelet-activating factor acetylhydrolase, isoform 1b, subunit 1): acts upstream of or within, IMP PMID:17433713
- Pak1 (p21 (RAC1) activated kinase 1): acts upstream of or within, IGI with Pmp22 PMID:27583434
- Penk (preproenkephalin): involved in, IMP PMID:6933569
- Pmp22 (peripheral myelin protein 22): acts upstream of or within, IMP PMID:15363066; IMP PMID:20071523; IGI with Ntrk2 PMID:20553714; IGI with Ntrk3 PMID:20553714; 3 more
- Prx (periaxin): involved in, IMP PMID:10839370
- Rgs21 (regulator of G-protein signalling 21): involved in, IMP (occurs in facial nerve chorda tympani branch) PMID:29701767
- S1pr1 (sphingosine-1-phosphate receptor 1): involved in, IEA
- Scn11a (sodium channel, voltage-gated, type XI, alpha): involved in, IMP PMID:15964986
- Sod1 (superoxide dismutase 1, soluble): acts upstream of or within, IMP PMID:10433959
- Sptbn4 (spectrin beta, non-erythrocytic 4): acts upstream of or within, IMP PMID:15381686; IMP PMID:20962009

Genes annotated directly: involved in, IBA (4):
- Cacng8 (calcium channel, voltage-dependent, gamma subunit 8)
- Cacng5 (calcium channel, voltage-dependent, gamma subunit 5)
- Cacng7 (calcium channel, voltage-dependent, gamma subunit 7)
- Cacng3 (calcium channel, voltage-dependent, gamma subunit 3)

Further genes annotated to more specific terms (50):
Ank3, Asic5, Atp1a2, Bbs10, Cacna1i, Cacnb4, Chrna1, Chrna7, Clcn1, Cldn19, Dcdc2a, Dpp6, Fkbp1b, Gper1, Gpr88, Gprin3, Gria1, Grik2, Hcn1, Kcna1, Kcna2, Kcnd2, Kcnk2, Kcnk4, Kcnma1,
Kcnmb1, Kcnmb2, Kcnmb3, Kcnmb4, Kcnq3, Litchi, Mtor, Myh14, Npr2, Nrcam, Ntrk2, Ntrk3, P2rx1, P2rx2, P2rx3, P2rx4, P2rx7, Scn1a, Scn1b, Scn2a, Scn3a, Scn4b, Scn8a, Scn9a, Slco1b2

Identifier: GO:0019226
Synonyms: conduction of nerve impulse; signal transmission along a neuron
Parent terms: is a nervous system process; part of cell communication
Child terms with annotated genes: neuronal action potential propagation (12); neuronal action potential (47)
